GO term: UDP-glucuronate transmembrane transport
Species: Caenorhabditis elegans
Database: Gene Ontology annotations
Description: The directed movement of UDP-glucuronic acid into, out of or within a cell, or between cells, by means of some agent such as a transporter or pore. UDP-glucuronic acid is a substance composed of glucuronic acid in glycosidic linkage with uridine diphosphate.
Identifier: GO:0015787
Synonyms: UDP-glucuronic acid transmembrane transport
Parent terms: is a pyrimidine nucleotide-sugar transmembrane transport; is a carboxylic acid transmembrane transport
Aspect: biological process
Evidence codes: IDA direct assay

Genes annotated directly (1):
- sqv-7 (UDP-sugar transporter sqv-7): involved in, IDA PMID:11259660
